membrane (part 2 of 3)
Homo sapiens, Harmonizome dataset COMPARTMENTS Curated Protein Localization Evidence Scores

Double layer of lipid molecules that encloses all cells, and, in eukaryotes, many organelles; may be a single or double lipid bilayer; also includes associated proteins. (Gene Ontology, GO_0016020)

Set type: cellular component
Association: protein-cellular component associations by integrating evidence from manual literature curation
Measurement: association by literature curation

Genes, continued:
UCP1, NCOR2, NCOR1, AVEN, TEC, REPS1, RAP2B, RAP2A, DAPP1, M1AP, HADHB, LRRC59, AP1M2, AP1M1, MT-ATP8, OSBPL8, OSBPL3, OSBPL5, ERMP1, OR4K5, OR4K1, OR4K2, GJB1, GJB3, GJB2,
GJB5, GJB4, PSMC1, PSMC2, PSMC3, PSMC4, PSMC5, PSMC6, MARCHF5, MARCHF6, MARCHF1, TMEM175, MARCHF9, MARCHF8, CLSTN2, TMEM100, OR2AG2, OR2AG1, QRFPR, NME1, EPB42, MATR3, TIAM1, ATG14, PTAFR,
COLGALT1, CPT1A, MCM7, MCM5, MCM4, EPC1, OPRD1, PKMYT1, TMF1, NHERF4, PDZD8, WTAP, ATP8A2, ATP8A1, CYP4A11, OR10A3, OR10A2, OR10A5, OR10A4, OR10A7, OR10A6, NRAS, PDZD11, UMOD, TREX1,
P4HA1, DSTYK, NF2, NF1, IL5RA, SIRPB1, ATXN2, OR6Y1, LEPR, MICALL1, OR6C65, SCARB2, SCARB1, NIBAN1, NCF1C, TRPC3, TRPC6, TRPC4, TNFSF15, TNFSF14, OR2T29, OR2T27, NOD1, DYNC1H1, VPS18,
VPS11, QPCTL, GBF1, MFF, TCHP, ERN1, EMC10, CASP4, CASP8, AKT1, AKT2, PKD1L1, PKD1L3, HYAL2, SLC4A9, NCF1, NCF4, UNC13D, KCNB2, KCNB1, DEGS1, CNTNAP3, CNTNAP2, OR8I2, DPEP1,
MAP7D3, OR2B2, OR2B3, OR2B6, IFNAR2, IFNAR1, IRAK1, CEP290, ACVR1C, GABBR2, SSTR1, TNK2, TNK1, ZDHHC5, ADGRG4, KLRD1, OR2S2, GPR151, GPR156, GPR155, GPR158, RPTOR, TM4SF1, TM4SF4, TM4SF5,
SLC25A3, RTN4, KPNB1, RTN2, RTN3, HGF, BACE1, BACE2, SLU7, HUWE1, PKP4, TMT1A, WFS1, ELMO1, ELMO2, OR5K4, OR5K1, OR5K2, OR5K3, TIRAP, PLXDC1, DGAT2L6, NOXO1, RAB10, RAB13,
RAB14, OR4C5, OR4C6, OR4C3, LMAN2L, TMEM245, DCBLD2, SLC35G2, SLC35G1, MYRF, PCDHB3, PCDHB2, PCDHB6, PCDHB5, PCDHB4, PITPNM3, PDYN, OR4K15, OR4K14, OR4K17, PDCD2L, GAK, GAA, OR1A2, OR1A1,
SCOC, GFRA4, GFRA3, AP4S1, NECTIN2, ATG9A, OSBP, EHD4, EHD3, EHD2, EHD1, SNX9, OR2A42, PDIA6, CD160, CD164, MUC1, CRB1, CRB3, CRB2, TSG101, ADRB2, CD40LG, OR13F1, DIPK2A,
SYBU, TRIM13, CCRL2, DDX41, PGAM5, UQCRFS1, DDX42, PPP1R9B, POPDC1, BTC, BTK, DPAGT1, ATXN2L, HCRTR1, KATNB1, PRMT8, HMGCR, OR10V1, CD209, CD200, CX3CL1, CYP2E1, NUP50, PRICKLE1, SLC16A11,
SPINK5, PLIN2, PLIN3, OR51A7, CYP2A13, HTR5A, IL22RA1, ANKRD27, PTGES, ADA, CD1D, CD1E, CD1B, CD1C, CD1A, CELF1, ERG28, MC4R, OR52A5, SPAM1, CD14, BTN1A1, CD19, ENPEP, OR4F15,
OR4F16, OR4F17, PLCG1, H4C15, OR8A1, H4C14, HEATR1, OR2Z1, IKBKB, FCGR1CP, FCGR1BP, GNL3, GNL2, KITLG, MADD, SLC46A2, SLC46A1, OR51G2, OR51G1, STING1, ALOX15, ALOX12, SEMA6D, SEMA6B, SEMA6C,
SEMA6A, INPPL1, SCN2B, LMAN1, ACTG1, OR7A10, DNER, OR5C1, RPS15A, IFITM3, CUTA, ADGRE5, ADGRE1, IFITM1, ADGRE3, ADGRE2, ATP11C, ATP11B, ATP11A, LIPH, OR5B12, A4GALT, ZFYVE9, ZFYVE1, CCDC88A,
RXFP3, RXFP2, RXFP4, LCLAT1, ROBO3, FBXL2, ROBO4, SLC26A1, SLC26A2, SLC26A4, SLC26A6, SLC26A8, HTT, LRRC8D, LRRC8A, OR52H1, GPR52, GPR55, EFNA5, NPM1, PPP3R1, AP5S1, BYSL, SCCPDH, MS4A4A,
COLEC12, PAICS, OR1I1, BNIP1, BNIP3, AKAP13, NPR1, EGFR, IMPDH2, JAG2, JAG1, AJUBA, CHRNG, CHRND, CHRNE, PROKR1, PROKR2, CDH1, CDH3, CDH4, CDH7, CDH6, OR2J4P, RACGAP1, SLC5A1,
SLC5A2, SLC5A4, SLC5A6, SLC5A7, CARD14, IMMT, SLC6A3, SLC6A2, SLC6A1, SLC6A7, SLC6A6, SLC6A5, SLC6A4, SLC6A9, SLC6A8, FMNL1, RNF213, SEPTIN5, PARP9, NVL, LAX1, MYL11, YES1, ARID3A, ARID3C,
NECAB3, SARAF, HTR6, HTR7, KDELR2, KDELR3, PLEC, PLEK, FNBP1, BTN3A2, BTN3A3, OR11H1, OR11H6, OR11H4, TNFRSF13B, NR3C2, MYO7A, OR6C76, NAA60, OR6C70, WIPI2, WIPI1, ATP6V1D, ATP6V1F, ATP6V1A,
DTL, ATP6V1H, PDE6B, IL11RA, RBM15, RBM19, MVP, ALK, SELPLG, LILRA6, LILRA4, LILRA5, LILRA2, LILRA1, P3H1, KIRREL2, CYB5R3, CYB5R2, CYB5R1, CD96, CD93, JOSD1, KLRC1, KLRC3, KLRC2,
KLRC4, TGOLN2, CYP11B2, CYP11B1, STAU2, NCALD, HECA, MAL2, AGTR2, AGTR1, CD4, CD5, CD7, CD2, CD9, CD274, MAS1L, ADCYAP1R1, ABCC8, ABCC4, ABCC5, ABCC2, ABCC3, RYR1, GOLGA2,
GOLGA3, GOLGA4, GOLGA5, SLCO3A1, ENPP6, ENPP7, ENPP4, ENPP1, BTN3A1, DNM2, TRAP1, CCKAR, SLC33A1, LDHA, LDHB, CFL1, DNM1L, FOLR1, RNF13, HMGCLL1, RIT2, RIT1, HRH4, HRH2, HRH3,
TMPRSS11D, COX4I2, COX4I1, EDA, VMA22, OR5P3, OR5P2, ATP6V0E2, UQCRC2, XPNPEP2, UQCRC1, RETSAT, KHDRBS1, LHCGR, OR1Q1, FLT3, GJA1, GJA3, GJA4, GJA5, GJA8, KDM3A, EIF2B1, TUFM, NDRG1,
CISD2, PLPP5, SRC, SRI, EIF2AK3, EIF2AK2, PLAUR, SLCO1B3, TIMM17B, TIMM17A, PIGA, PIGB, PIGG, PIGK, PIGN, PIGO, PIGR, PIGS, PIGT, PIGU, PIGV, PIGY, NTRK1, NTRK2, NTRK3,
ATG2A, GPR3, CMKLR2, GPR4, PTOV1, MS4A6E, MLH1, PRLHR, AKAP6, AKAP7, AKAP1, AKAP8, LTC4S, PHRF1, DNAJC4, DNAJC5, DNAJC7, DNAJC3, GOSR1, TAS2R9, TAS2R7, TAS2R5, TAS2R3, CDK5RAP3, BAX,
BAD, PMPCA, NEO1, ATP6V1B1, ATP6V1B2, PIP5KL1, P2RY8, P2RY2, SEC61G, P2RY1, P2RY6, P2RY4, NUCLEOLIN, OR6T1, MEP1A, MEP1B, ATP5MG, NCSTN, ANGPT1, GUCA1A, GUCA1B, ADAM30, MCEMP1, SLC67A1, SLC22A16,
SLC22A17, SLC22A14, SLC22A12, SLC22A11, FFAR2, FFAR3, UCP2, HBA2, RAET1E, ERBB2, ERBB3, SHC1, FPR1, FPR2, FPR3, SELENOS, AHNAK, VPS41, BCAP29, TAS2R30, TAS2R38, TAS2R39, VPS4B, NDUFS1, NDUFS2,
NDUFS3, NDUFS4, NDUFS5, NDUFS6, NDUFS7, NDUFS8, OR2A25, RHBDL2, CLTA, CLTC, CLTB, CD300E, PTPRR, PITPNM1, PITPNM2, ZDHHC17, ZDHHC13, PRKAG1, DDX47, PTEN, ELAVL1, OR2A1, OR2A2, OR2A5, OR2A4,
OR2A7, ATP13A1, ATP13A3, ATP13A2, PLEKHO1, EEF2, OR51J1, LIPE, LIPI, RILP, ARFGAP3, OR10AD1, RMC1, GPR160, COX7A1, COX7A2, MTHFD1, SLC4A10, ICA1, AP1B1, OR5H6, OR5H1, OR5H2, TXLNG, TXLNA,
PLAAT2, RAB4A, IL12RB1, IL12RB2, OR4N2, OR4N4, OR4N5, GABRB2, GGTLC2, LRBA, TOLLIP, SLC35D1, IL1RAPL1, IL1RAPL2, IL15RA, OR2T3, OAS2, OASL, ASPHD2, UBAP1, TMEM97, MTNR1B, MTNR1A, PEX1, PEX3,
PEX2, PEX5, PEX6, GNAI2, GNAI3, GNAI1, PCDHB14, RPS13, RPS12, RPS11, RPS10, RPS17, RPS16, RPS15, RPS14, SLC16A5, RPS19, RPS18, OR1F1, RRAGA, RRAGB, GGT2P, GGT1, GGT6, GGT7,
GGT5, PTPRU, PTPRT, PTPRS, PTPRF, PTPRE, PTPRD, PTPRC, PTPRA, PTPRO, PTPRN, PTPRM, PTPRK, PTPRJ, DMPK, RC3H2, IFIT5, MAP1LC3A, MAP1LC3B, GGTLC1, GGTLC3, EIF4A1, EIF4A3, KCNC4, GIGYF2,
CACNA1G, TNFSF13B, PCDHB13, PCDHB11, PCDHB10, PCDHB16, APC2, SLC25A19, SLC25A17, SLC25A15, SLC25A13, SLC25A12, SLC25A11, SLC25A10, COX6B2, CLDN9, FIG4, CLDN1, CLDN5, CLDN7, IRF4, SNX27, PANX1, DDX19A, DDX19B,
ARAP1, BID, RDX, DHCR24, CMTM7, FGFRL1, PARK7, GUSB, KIT, EDAR, TNFRSF17, TNFRSF18, TNFRSF19, TNFRSF1B, TNFRSF1A, NDUFA10, AMBP, ERBIN, CCR6, OR7C2, OR7C1, AP2M1, OR6C3, OR6C2, OR6C1,
OR6C6, OR6C4, GHSR, PDE9A, DAO, LRP10, LRP12, MAS1LP1, BBS9, BBS1, BBS2, BBS7, SLC50A1, CLDN8, PIK3CG, PIK3C3, PRRG4, PRRG2, PRRG3, MAG, MAL, OR2J1, NPHP1, ARF6, ARF4,
SCN4A, RAB11FIP3, RAB11FIP2, RAB11FIP1, RAB11FIP5, RAB11FIP4, PEX12, CLIP3, CLIP1, CD48, CD44, CD40, FPGS, VMA21, FAR1, IL31RA, PAK1, PAK2, KCNG1, KCNG2, KCNG3, KCNG4, OR8D4, OR8D1, OR8D2,
GAS1, OR2Y1, WASHC2C, CHPF2, CLGN, SMARCA4, FYN, FCGR2B, FCGR2C, OLA1, CALCR, OR51B5, OR51B4, OR51B6, OR51B2, CUL3, FCER2, MMGT1, ARHGAP5, ICOSLG, ANXA11, ANXA13, CD79B, CD79A, CYB561A3,
OR52D1, AMHR2, MAPKAP1, LRRC8C, APMAP, DOLK, HSP90AB1, PTP4A1, PTP4A2, TRHDE, PA2G4, ULBP2, ULBP3, ULBP1, OR4F3, OR4F6, OR4F4, OR4F5, POLR2B, OR5B21, ATP12A, TMEM237, OR2AT4, SUMO1, CYP3A7,
CYP3A4, CXCL16, HCN1, HCN2, HCN4, LRIT2, RNF40, SGK1, ACP1, ACP2, CACNA1S, TMEM11, TMEM18, AMPH, ACP3, OR1N2, OR1N1, HLA-DRA, AIFM1, IL17RB, IFNLR1, MTMR3, OR11A1, VAT1, CYB561,
TACSTD2, TEK, OR2A12, OR2A14, DEPDC5, SCYL2, SCYL1, STXBP1, STXBP3, STXBP2, S1PR3, S1PR2, S1PR1, S1PR5, S1PR4, CDK1, CDK4, CDK9, PRKCI, PRKCH, PRKCA, PRKCB, PRKCE, PRKCD, RER1,
PRKCQ, MUL1, PHLPP2, RPL14, TOMM34, RPL10, RPL11, RPL13, RPL18, RPL19, SYK, B4GALT6, PDZK1IP1, ILK, RABEPK, FLT3LG, DPP10, RB1CC1, NSF, PI4K2B, PI4K2A, TLR2, TLR3, TLR1, TLR4,
NUP205, PLEKHA5, UBXN8, PLEKHA1, ECI2, SYVN1, IL27RA, TPTE, L1CAM, CYP11A1, GZMA, GZMB, GZMM, GZMH, MYH14, PPP2R1A, SLCO4A1, OR6K3, OR6K2, OR6K6, SCIMP, NDUFC1, NDUFC2, MIP, CBFB,
GHRHR, ADAR, SNCA, RANBP2, SLAMF9, SLAMF8, SLAMF7, SLAMF1, PODXL, CAPRIN1, MC1R, ZAN, GAREM1, SLC9A5, SLC9A6, SLC9A7, SLC9A1, SLC9A2, PLCB3, ARHGEF39, ESR1, KLRF1, FAS, FAP, HNRNPA2B1,
COG8, COG5, CFTR, PCBP2, PCBP1, TLCD3A, SCN7A, GLP2R, C1QTNF3, C1QTNF5, PLPP7, OR2L5, OR2L2, OR2L8, NDUFAB1, PRR11, IFNL1, TIMM10, ADGRB2, OSCP1, LSP1, MARS1, TOM1, MYOT, MYOC,
MYOF, CNOT2, CNOT1, CNOT7, CNOT6, MYO6, INSRR, RASAL3, EGF, SLC12A5, SLC12A7, SLC12A6, SLC12A1, SLC12A3, SLC12A2, CCDC126, SLC11A2, STK26, STK24, NELFCD, ATP5PB, GABARAPL2, OR4Q3, OR4Q2, CRACR2A,
PSME2, PSME3, FURIN, GJD3, GJD2, NUP42, CLSTN3, TIMM21, CCR1, CCR2, CCR3, CCR4, CCR5, CCR7, CCR8, CCR9, CDS2, S100P, CLDN20, DHCR7, CASP10, CACNG2, ATP2B1, ATP2B3, ATP2B2,
ATP2B4, XRN1, XRN2, PABPC1, CTNNBL1, SLC10A1, SORL1, POLD1, DLC1, ORC6, ORC2, GSTK1, C2CD5, CNTFR, TACR3, TACR2, TACR1, SERBP1, SH2B2, PGLYRP3, PGLYRP2, PGLYRP4, RGS20, CYB5A, CYB5B,
OR10K2, OR10K1, ZMPSTE24, RECQL4, DISP3, PTCHD1, OR4A4P, OR6S1, POR, ST3GAL3, ST3GAL1, ST3GAL6, ST3GAL5, ST3GAL4, ADI1, C9, CP, AP3B1, CD320, PPP1R16B, NUCB1, HSDL2, SOCS7, SOCS6, SRPRA,
PPP2CA, IL1R2, ABHD15, ABHD13, ARPC3, ITPR2, ITPR3, ITPR1, OPN5, OPN4, OPN3, CDC50A, PGRMC2, PGRMC1, CMAS, TEX2, ARHGAP17, STARD3, IL7R, OR51A1P, HID1, ITPRIP, DDX17, DDX18, ARFIP1,
ARFIP2, TRIP10, NCLN, OR2D2, OR2D3, FGFBP1, NTPCR, TAS1R1, TAS1R3, TAS1R2, PLEK2, MSH2, MSH3, MUC3A, PACSIN2, COPA, OR10AG1, SHC4, OR52M1, GPR135, GPR139, MFRP, PNPLA2, PNPLA6, PNPLA8,
GPR88, GPR82, GPR83, GPR84, NOXA1, DAD1, COX8C, COX8A, LSG1, FASLG, HNRNPLL, DPY19L1, SLC35A1, SLC35A2, MPDZ, ABCB11, ABCB10, BEST3, BEST2, BEST1, BEST4, HCFC1, PDPK1, AP5M1, PCDHGC3,
OR13H1, ACE2, OR2L13, MYO18A, NCAPD2, NCAPD3, SOAT2, SOAT1, SRGAP3, SRGAP2, DLK1, LTA, LTK, ARL8B, ARL8A, GYG1, DYNAP, PTK2B, PROM1, SLC41A1, SLC41A3, CSF1, CNTN1, CNTN4, CNGA1,
CNGA2, CNGA3, MCM3, CCDC47, IQGAP1, FIBP, OR10C1, TOR1AIP2, RNF185, BMPR2, MS4A5, ATP6V1G3, ATP6V1G1, LAMTOR4, LAMTOR5, LAMTOR1, LAMTOR2, LAMTOR3, STRN3, SDR16C5, KDR, GPSM1, AIMP2, AIMP1, MLANA,
DDX3X, DDX3Y, VPS33B, VPS33A, SLC22A1, SLC22A8, ANKRA2, PICALM, MRC2, ALOX5, PILRB, KL, OR10X1, AMOT, OR7D2, OR7D4, DYSF, CCND2, RPS27A, INSIG2, NDUFV3, NDUFV1, F3, F5, HTR3A,
HS2ST1, DYNLRB1, OR2F2, ABO, ABR, ATP4A, ATP4B, PKHD1, ADORA2A, ADORA2B, CNOT10, CD70, CD72, GNB1L, MFSD8, SLC61A1, NCDN, OR8G1, OR8G2P, MAGI3, MAGI2, OR10D4P, SELL, BST1, BST2,
GCSAM, LY6D, OR51M1, OCLN, GPR37L1, MCUR1, CMKLR1, OR52E6, OR52E5, OR52E4, OR52E2, CYC1, CYP39A1, SCAMP4, SCAMP5, SCAMP2, SCAMP3, SCAMP1, TSPAN1, TSPAN6, TSPAN7, TSPAN4, TSPAN8, TSPAN9, AP1G1,
AP1G2, OR5M8, OR5M9, OR5M3, FCMR, HSP90AA1, SCP2, RAB36, RAB35, RAB31, PDCD6IP, OR4A5, HSPA2, HSPA5, HSPA8, LIFR, TTK, TMEM192, TAFAZZIN, SHROOM4, MIOS, BDKRB1, BDKRB2, RPN1, RPN2,
PES1, NOSTRIN, CYP4F2, TMEM43, OR52K2, NDC80, OR1C1, OR11H12, TNFSF8, SEPHS1, RPS4X, DLST, VASN, VASP, PAPOLG, CYP51A1, SLC25A2, SLC25A1, SLC25A6, SLC25A5, SLC25A4, KIF5A, KIF5B, IFNGR1, IFNGR2,
GGTA1P, RPS7, RPS6, RPS5, RPS3, RPS2, VDAC3, RPS9, RPS8, RPSA, TAPBP, ADRB1, ADRB3, MCM3AP, RPL29, RPL28, RPL24, RPL27, RPL26, RPL21, RPL23, ATG5, ACSL3, ACSL1, ACSL6,
ACSL4, ACSL5, NEDD4, NEURL1, TMPRSS2, TMPRSS3, TMPRSS4, TMPRSS5, TMPRSS6, ABCC10, ABCC11, ANO5, ANO6, ANO7, ANO1, HIP1R, GTF2I, CSGALNACT2, CSGALNACT1, OR52R1, CYP2C9, CYP2C8, OR10P1, GIPR, MELTF,
NUP35, NUP37, SLC1A4, SLC1A5, SLC1A6, SLC1A7, SLC1A1, SLC1A2, SLC1A3, MCUB, NOMO2, NOMO1, MTFP1, SLC2A9, SLC2A8, SLC2A7, SLC2A6, SLC2A5, SLC2A4, SLC2A3, SLC2A2, SLC2A1, OR6F1, CEACAM1, CEACAM3,
CEACAM5, CEACAM4, CEACAM6, CEACAM8, OR6C68, ASPNAT, ADD3, ADD2, ADD1, PKD2L2, PKD2L1, FMO2, FMO3, FMO1, FMO4, FMO5, RGP1, AKNA, JADE1, STX1A, CCDC134, STX12, STX17, STX16, OR9G4,
MOSPD2, OR9G1, DPP4, NDUFB11, NDUFB10, GOT2, OR2T8, OR2T6, OR2T4, OR2T5, OR2T2, BRAT1, OR2T1, IKBIP, BCAN, BCAM, ELOVL4, ELOVL5, ELOVL1, TECR, DUSP3, OR51E2, TMEM106B, CNP, RHCG,
RHCE, RIC3, FFAR1, RIC1, SEMA4B, SEMA4D, SEMA4F, SEMA4G, GLP1R, SCN4B, KCNQ4, KCNQ5, KCNQ2, KCNQ3, PLN, KIR2DL3, KIR2DL2, KIR2DL1, KIR2DL4, HTRA2, UNC5CL, SPCS1, ACER2, ACER3, BZW1,
BZW2, SPRY3, ATP5MC1, SPRY1, ADGRG7, ADGRG5, TRPC1, ADGRG3, ADGRG2, PLEKHA2, PLEKHA8, TRPC5, SEC62, SEC63, MGAM, VN1R2, VN1R1, VN1R4, MYH9, CADM1, MARF1, CNNM3, PIP5K1C, PIP5K1A, GNRHR2,
CYP21A2, GPR39, GPR32, GPR35, SCEL, CC2D1A, APLP2, OR1K1, DIP2B, CAPN2, PRRC2C, PRRC2A, CLDN12, CLDN11, CLDN16, CLDN17, CLDN14, CLDN15, CLDN18, CLDN19, RNF144B, VPS16, C1GALT1, IGFLR1, PIM1,
MAN1C1, TAS2R60, LTB4R2, FKBP5, FKBP8, TYROBP, AK6, NFASC, PARVB, TPRA1, CNEP1R1, GRAMD1B, NTM, TUBGCP2, TUBGCP3, TUBGCP4, TUBGCP6, KIF13A, AVPR1B, AVPR1A, HPS4, HPS6, MCHR2, MCHR1, HPSE,
YIPF3, YIPF5, MRTFA, UNC93A, EIF4H, EFNB3, EFNB1, PI4KB, PI4KA, OR10H2, OR10H3, OR10H1, OR10H4, OR10H5, RPL10A, C3AR1, RPL10L, USP8, USP6, ETFDH, MYO5A, GBP2, GBP1, GBP5, COA8,
OR6N1, OR6N2, PTH1R, APH1B, APH1A, PDE4A, BMPR1A, BMPR1B, ALDOA, ARC, LNPK, GIPC1, MEGF10, BET1L, SLC8B1, ACAP1, ATRN, SELENOK, SELE, SLC7A10, GNGT2, CAVIN1, SELP, FBL, ITGA6,
CHST3, CHST6, CRTAM, UPK2, CFB, VMP1, PTPN12, LPAR1, TDG, CIP2A, GCNT4, GCNT1, GCNT3, LPCAT2, PECR, RAB3GAP2, SLC36A2, FCER1G, SRD5A3, SRD5A2, SRD5A1, SH3KBP1, TMEM163, SLC17A4, SLC17A6,
CHMP4A, CHMP4B, PPP3CB, ADRA2A, ADRA2B, SYT2, SYT6, IGKV1-17, MARCO, SMPD4, BRIP1, ENO3, SORBS1, CCDC70, FKBP1B, FKBP1A, MAP1B, UNC5A, EPB41L1, EPB41L2, EPB41L5, WNT3, WNT1, WNT6, WNT4,
BOC, CNR2, ADAM15, PCSK9, PCSK2, FAM151A, PPP1R13B, MPHOSPH8, ADSS2, JPT2, HLA-DMB, CASQ1, CASQ2, CDC42EP1, CDC42EP4, GPRC6A, C4B, ADCY6, SLC22A2, PCDHAC2, KCNA7, KCNA3, OPTN, ACACB, IGKV2-30,
SERPINB2, FAM76B, SLC7A6, RIPK1, GLIPR2, NAPEPLD, SPTA1, ADGRL1, TSPAN12, TSPAN13, TSPAN14, TSPAN15, TSPAN16, ALG8, NOTCH1, RAPGEF3, POC1B, ROS1, EHMT1, APEH, CFAP418, GPC2, GPC3, GPC5, GPC6,
NSD2, ALDH3A1, CHPF, CLEC1A, CLEC1B, TRIM4, LRAT, DCT, CDH24, AEN, MOG, RILPL1, IFI30, PLCD1, SOS1, CLEC4A, BCL2L11, BCL2L10, COX7A2L, BLOC1S1, SLC38A5, SLC38A2, YBX1, RIF1, ERH,
NCR3, IBSP, OSTM1, FANCG, MTX2, MTX1, SLC6A20, CTSZ, EMB, PDPN, PHF20, GPR65, PDGFC, VAV1, TPTE2, UBAC1, RHBDD1, CHCHD3, RPL7A, TSPYL2, CDH17, NTN4, STRAP, STRA6, SIGLEC16,
NLGN1, PROS1, HS6ST1, HS6ST2, YWHAH, CHST10, ROCK1, HTR1B, PLD2, RRP8, SCNN1D, BCORL1, PPIF, AQP11, AMN, EPHA8, EPHA4, ARL2, TH, IGKV3-11, IGKV3-15, SLC17A8, ARL13B, SLC4A8, KNTC1,
TRAK2, IGSF6, KCNA10, FGR, FGG, FGA, FGB, EXT1, ABCB1, ABCB8, PMAIP1, SNRNP200, KCNV1, LRP3, LRP5, MAP2, C8B, MAP4, MAPKAPK3, CHRNA9, ARFRP1, IGKV3-7, CDCA5, ASTL, KLK6,
IGF2, IGF1, CYP24A1, SLC75A1, EPGN, SLC31A2, PCDHA10, PCDHA13, PTDSS2, SFRP1, WBP4, ANKRD20A3P, ANKRD20A1, FZD10, DSP, DSE, IGLV2-23, TRPC4AP, GRIN3B, LIN7C, IMMP2L, NFATC2, CYP26B1, CHSY3, MYADM,
SEC14L1, IL15, ZDHHC21, MS4A1, RANGAP1, RRH, ZC3HC1, HPSE2, MUC13, HSCB, LMOD1, RAB5B, WNT7A, WNT7B, SHISA9, XK, CRHR2, RIC8A, PHF7, DRD4, DRD2, NOSIP, SUCNR1, EMP2, WDR6,
WDR3, MAGEE1, GABRR3, HSD17B1, HSD17B2, HSD17B3, IL36R, SLC29A4, DDI2, MRAS, MRAP, MRPS15, MRPS14, CDH10, HTR1E, HTR1F, AFAP1L1, OSM, TMED3, BAIAP2L1, HNRNPC, SLC6A13, SRA1, SC5D, SLC47A2,
SLC47A1, SERINC3, PKDREJ, ABTB1, CNTNAP1, PLET1, MTPAP, HSPG2, HMGCS1, ELAPOR1, INHA, SLC32A1, UGT2B17, GML, SEBOX, CAMK2A, RIMS1, KLRG1, PRKD1, KLF5, KLF9, MCTS1, PCYT2, NMT2, F12,
BPI, TPSG1, DCLK1, PGS1, GCH1, CNKSR1, SCFD1, GCOM1, AP3M2, EVA1A, SLC9B1, VNN1, GPBP1, KLRB1, AQP6, FHL1, KCNS2, S100A16, KLHL7, SYNE4, UBQLN2, UBQLN4, SNTA1, STK11, GRB10,
HSD17B12, GPR12, DHDDS, SPIRE1, SPIRE2, HDAC6, TRAPPC10, MAP3K12, TOMM40, TM7SF2, ATP2C2, CERS4, CERS5, CERS3, CERS1, EXTL3, HDAC11, CTLA4, MAN2A2, RARG, RSL1D1, MALT1, NMT1, SLC13A2, SLC13A3,
RGS14, BTN2A1, PLAU, XPC, PSAP, SMAD7, GOLPH3L, F10, CUEDC2, RBMXL1, CNPY2, SYPL1, AP2A2, AKIRIN1, IGLV1-51, ABCG8, PKD2, PRKACA, KCNK9, KCNK4, KCNK5, KCNK6, KCNK7, KCNK1, KCNK2,
KCNK3, GNA14, OGDH, NAIF1, RAP1A, SULF2, FNDC4, FNDC5, ICMT, PODXL2, LLGL1, GAL3ST1, FLVCR1, MARCKS, FRZB, GLYCAM1, SPTBN4, SAMHD1, HS3ST3A1, APOB, APOM, MBOAT2, MBOAT4, UNC79, PTPRZ1,
HYLS1, MRPL42, TRIP6, UNC93B1, CCDC8, STBD1, AXL, PITPNB, MRPS23, ZHX2, HS3ST6, HS3ST2, HS3ST1, SVIP, MANEA, NIPSNAP2, ESAM, ACE, TBK1, MPZL1, CLPX, SLC40A1, CPM, CPE, DOC2B,
IGLV7-43, PAG1, TM9SF1, TM9SF2, PLA2G4A, GNG7, GNG4, GNG2, GNG3, GNG8, LY75, ACVR2B, ROR2, KPNA5, KPNA4, KPNA3, LIG4, CSPG4, HMOX1, TSPAN33, FNIP2, HDLBP, SEC22C, SEC22A, ITPRID2,
IGKC, LRATD2, MGST1, CD177, CDON, MCTP1, GPAM, TRIM23, BAG3, KMO, RAP1GAP2, MAPK10, FZD1, FZD2, FZD3, FZD4, FZD5, FZD6, FZD7, MRTO4, PTPA, RAPGEF4, PTGDS, SLC27A6, AK9,
TBCD, MMD, SLC24A4, LRRFIP1, LPAR2, SUN2, SEC11A, SEC11C, PCYT1A, PCYT1B, FBLL1, PARL, SEMA7A, SLC7A7, SLC7A4, SLC7A2, SLC9B2, ADGRF5, JPH2, JPH1, JPH4, CEP70, DLG3, DLG2, DLG5,
FITM2, PLXND1, PAFAH1B2, SFN, BLVRB, CERCAM, GXYLT1, PPFIBP1, JUP, HS3ST3B1, ANXA8L1, TIMM10B, UBB, UBC, FGF13, PUM2, CLCA1, CLCA4, NOS1, LCP1, PKM, CEP170, UQCR10, ASAH2, CYP2W1,
DHODH, TRPM5, TRPM6, TRPM7, TRPM1, TRPM2, TRPM3, EPN3, CD84, ZBED3, GALNT14, GALNT15, GALNT12, GALNT13, GALNT10, GALNT11, LAT2, CACNA2D2, CACNA2D4, PIK3R6, PIK3R5, TICAM1, MAPK8IP3, DISP1, PDGFA,
PDGFB, PDGFD, RCC1, DGAT1, DGAT2, DSEL, KCNH1, KCNH2, SAR1B, SYTL4, MFN2, FLCN, RRAS2, THEM4, C4BPA, C4BPB, PTPN6, ARRB1, SYNRG, AGPAT5, AGPAT4, AGPAT2, UBR2, GSTP1, SLCO1C1,
GABRG2, GLMP, TOMM7, KIF18B, DNAJB9, SLC22A5, ASAH2B, XPR1, TBXAS1, CASK, CAST, CASR, ADAM23, TTF1, ANXA1, ANXA4, ANXA8, PYGL, BAMBI, GRIP2, FAF2, PPP1R12B, UPF3A, BRAF, NTNG1,
NTNG2, ZFYVE16, MMP14, MMP15, MMP16, CDAN1, KCNK13, KCNK10, ALG13, ALG14, HSD17B10, GNB3, IGKV2-28, CALD1, SERPINC1, CDC14B, RARRES1, PPP6R3, FLNC, WNT5B, WNT5A, POLE, MYMK, TMEM8B, PRC1,
PRCP, LPO, JAM3, GALNT8, GALNT9, GALNT5, GALNT6, GALNT3, CD101, KIF1B, NSFL1C, MAP4K2, MAP4K5, GPD2, MICU2, SPINT2, PXK, SPINT1, BRAP, SSPN, CD226, CLEC2B, APOA1, XPO6, DBH,
ABRA, IFI27, SUCO, PIEZO1, FXYD6, FXYD7, FXYD4, FXYD2, FXYD3, G6PC2, RHOV, RHOU, RHOJ, RHOH, RHOC, RHOA, RHOG, RHOD, ESD, NRSN2, GRM5, GRM1, GRM2, GRM3, HSPE1,
EBI3, MICB, MICA, DHRS3, HRG, VKORC1, CYP17A1, MAP3K7, MARVELD2, PRSS21, ST8SIA6, ST8SIA4, ST8SIA2, ST8SIA1, BTBD17, NLRX1, IL23R, TLN1, STRN, SGCG, SGCA, SGCZ, DGKI, DGKB, RHEB,
SLC38A4, EXOC3, EXOC6, BCRP4, CENPT, TRIB3, CDK5R1, EPHB2, MCMBP, TIE1, RYR2, SLC10A6, CYBRD1, SPAG9, TENM1, GAD2, STEAP3, ARHGEF25, DSCAM, OSMR, GPAT2, SLC22A7, HIC2, ABCA4, ABCA1,
SCN8A, NCK1, KCNU1, NCR2, IGLC7, IGLC1, IGLC2, IGLC3, MPP3, MPP2, SPTB, GORASP1, SURF1, SURF2, PLXNA2, PLXNA1, PLXNA4, MAP2K1, CSNK2A1, IKZF3, UGCG, ATP2A3, MTCL1, NRXN3, TMC6,
TMC8, SYNDIG1, RAC2, VCP, CPLX1, CLCN4, DNAJA3, DNAJA4, CHD1L, MYO1B, LGALS4, MYO10, SLC39A13, RASSF1, RASSF3, CAPS, CAPG, DIO1, DIO2, DIO3, ERC2, MMP24, B3GNT4, B3GNT5, B3GNT7,
B3GNT3, B3GNT8, TBC1D4, PTK7, ITGB3BP, DDX23, PARD6G, GNAL, AGFG1, NMNAT2, SLC43A2, SLC44A3, SLC44A4, SLC44A5, COQ2, RNF6, RAPGEFL1, ICOS, LGR6, SLC35B3, SLC35B4, ANKRD11, GNG10, GNG11, GNG12,
GNG13, SEC24A, SEC24B, PHEX, OR1D2, DLL4, STX8, IFI6, STX3, STX5, BRCA1, SMURF1, NECAP2, COPG1, PDZK1, ZBTB33, MCOLN3, MCOLN2, F2, F9, CHL1, CLEC5A, GCC1, KLKB1, MDM2,
GPD1L, TIMM9, HEPH, RPS6KA2, SLCO1B1, CA14, PIGP, TPM4, TPM1, TGFBR2, TJP2, KAT8, GNAO1, PRLR, TMEM79, RDH11, RDH12, MGARP, MBTPS2, MBTPS1, HCST, PRODH, GNAT3, ADRM1, PCDH1,
NKG7, SENP1, SAMM50, F7, SLC2A13, SLC2A12, SLC2A11, ABCG4, ABCG5, EPS8, CYP1B1, HAS1, HAS2, HAS3, IRS4, IRS1, IRS2, ROBO2, CYP4F12, CYP4F11, SLCO4C1, EIF5, CRIM1, C16orf89, FMN2,
KATNIP, HAUS7, SLC5A11, MYD88, COL26A1, NXT1, MARCKSL1, RFTN1, EBNA1BP2, SLC39A3, TRIM72, CEPT1, RBMX, ZNF185, ALYREF, MOAP1, TGFB1, VAMP3, VAMP5, VAMP4, TGFBI, SNTB2, SNTB1, YWHAZ, RALGAPA2,
SELENOI, PLXNB2, PLXNB3, SLC20A2, PGAP1, PGAP2, WLS, TNFSF10, DIRAS1, DIRAS2, CCT3, C1GALT1C1, SSTR3, IGHV1-46, RPE65, ACIN1, ATP1B3, IGLV3-19, GRIA2, GRIA1, MUSK, SLC30A8, SLC30A7, SLC30A1, SLC30A3,
IGKV3D-15, COPRS, OLFM4, EFNA1, NFAM1, NSMF, TNC, CRLS1, RAB3A, MSN, FOLR3, NCBP1, CBLB, CYP2U1, LILRB4, CD300C, CD300A, RCCD1, PLCH1, CD300LB, SLC16A2, LYVE1, SLC15A4, IGLV1-47, DDR2,
MBD3L1, DSG3, KCNJ1, IGKV2-40, ATP5MK, AIFM3, UCP3, FFAR4, RAP2C, CCN2, HADHA, OSBPL6, OSBPL7, CACNG5, GPR137B, EDEM2, EDEM3, EDEM1, IGKV1-5, HCCS, PHB2, GJA10, GPIHBP1, LUC7L3, NME4,
EPB41, ATG12, TPST2, TPST1, BCS1L, CCDC62, SGPP2, SGPP1, MED7, UST, RNF169, MICALL2, EBAG9, RRAS, NIBAN2, NOD2, LIMA1, LAMC3, TRAC, MDH2, ECEL1, CASP3, DOLPP1, AKT3, NCF2,
DEGS2, CNTNAP4, BLZF1, DPEP2, IRAK2, IRAK4, TNKS, ACVR1B, SERPINE1, SERPINE2, C4A, PDLIM5, ZDHHC9, CAPNS1, PKP3, PKP2, PKP1, WNT3A, BTLA, RAB12, RAB17, RAB1A, TPBG, SEC23A, SEC23B,
PON2, NDST1, NDST2, GFRA1, GFRA2, SLMAP, NBEA, NECTIN4, UGT1A9, UGT1A4, UGT1A6, UGT1A7, UGT1A1, PDIA5, CD163, MAGEA1, HOMER1, HOMER3, HOMER2, EPS8L1, EPS8L2, CROCC, PRMT7, NCMAP, CD207,
NUP54, SLC16A10, CD276, ATP5MJ, RHOQ, RHOF, BSND, KLRK1, FCGR1A, IKBKE, VANGL2, MTDH, KNG1, SCN2A, LMAN2, RXFP1, ROBO1, TRO, SLC26A3, SLC26A7, SLC26A9, ARFGAP2, BMF, PEMT, SQOR,
SERP1, IYD, AKAP10, USP21, ARHGEF1, CDH9, CDH5, JTB, TREM1, TREM2, MERTK, SLC5A8, SLC5A9, CUL4B, EQTN, IGLV3-21, ENAH, SEPTIN7, SEPTIN2, EPN1, RAE1, KDELR1, ST14, OR11H2, PDE6A,
PDE6G, RELL1, LILRA3, NFE2L2, KIRREL3, TGFBR3, BCAR1, CD99, ZACN, BBC3, OSBPL1A, CRTC1, LY86, MALL, CD6, ABCC9, ABCC6, DNAAF4, RYR3, GOLGA7, ENPP2, ENPP3, SLC6A19, SLC6A18, SACM1L,
TIMM23, TIMM22, LAPTM5, HRH1, TMPRSS11E, ATP6V0E1, GPR75, GGCX, SRPX2, CLNS1A, PLPP4, PIGC, PIGF, PIGH, PIGL, PIGM, PIGQ, PIGW, PIGX, IGKV1-33, IGKV1-39, PLVAP, GPR6, AKAP5, AKAP9,
DNAJC2, SORT1, TAS2R4, SRP9P1, ADGRE4P, GUCA1C, IGLV2-14, SCARA5, RAET1G, ERBB4, CYP26C1, VPS45, ST8SIA3, TMEM59L, AAK1, HINT1, IZUMO1, IFITM2, ARFGAP1, SLC4A11, ATP6AP1, ATP6AP2, SECTM1, SLC35D2, COX7B
